Organism: Homo sapiens
Source: GenCC gene-disease validity submissions

Genes (1):
- UBA1 (ubiquitin like modifier activating enzyme 1): moderate (x-linked, Ambry Genetics); strong (x-linked, Genomics England PanelApp); strong (x-linked, Labcorp Genetics (formerly Invitae)) PMID:18179898 PMID:26028276; supportive (x-linked, Orphanet) PMID:18179898; 1 more

Disease: infantile-onset X-linked spinal muscular atrophy
Identifier: MONDO:0010532
